Organism: Xenopus tropicalis
Source: Gene Ontology annotations
Aspect: molecular function
Evidence codes: IBA biological aspect of ancestor

Genes annotated directly (1):
- mutyh (mutY DNA glycosylase): enables, IBA

GO term: oxidized purine DNA binding
Binding to a DNA region containing an oxidized purine residue.
Identifier: GO:0032357
Synonyms: oxidised purine DNA binding; oxidized purine base DNA binding; oxidized purine nucleobase DNA binding
Parent terms: is a oxidized DNA binding
